Gene set: Somatic Recombination of Immunoglobulin Gene Segments (GO:0016447)
Species: Homo sapiens
Database: Enrichr library GO Biological Process 2026
Set type: genes annotated to a Gene Ontology biological process
Resource: http://www.geneontology.org/

Genes (9):
TCF3, XRCC4, CYREN, NHEJ1, MSH2, MSH6, LIG4, MSH3, PRKDC
